7SK snRNA binding
Xenopus tropicalis, Gene Ontology annotations

Binding to a 7SK small nuclear RNA (7SK snRNA).

Identifier: GO:0097322
Synonyms: 7SK small nuclear RNA binding
Parent terms: is a snRNA binding
Aspect: molecular function
Evidence codes: IBA biological aspect of ancestor; ISS sequence or structural similarity

Genes annotated directly (2):
- larp7 (La ribonucleoprotein domain family member 7): enables, ISS
- hexim1 (hexamethylene bis-acetamide inducible 1): enables, IBA
